microRNA set: DPH5
Species: Homo sapiens
Database: miEAA, miRTarBase mature

microRNAs (3):
- hsa-let-7a-5p
- hsa-miR-124-3p
- hsa-miR-769-5p
